# pronuclear migration reduced early emb

Organism: Caenorhabditis elegans
Source: WormBase phenotype annotations

Any variation in the movement/fusion of pronuclei in the fertilized oocyte compared to control. For example, lack of male pronuclear migration, female pronuclear migration variable, sometimes multiple female pronuclei, no or small spindle.

Genes whose perturbation gives this phenotype (1):
- pfd-3 (putative prefoldin subunit 3): (RNAi) WBPaper00004811

Identifier: WBPhenotype:0001031
Parent terms: is a nuclear positioning variant; is a pronuclear migration defective early emb
